Organism: Homo sapiens
Source: Harmonizome dataset HMDB Metabolites of Enzymes
Set type: metabolite
Association: protein-metabolite associations by manual literature curation
Measurement: association by literature curation

Genes (34):
- CPT2 (carnitine palmitoyltransferase 2)
- APOB (apolipoprotein B)
- PLB1 (phospholipase B1)
- APOE (apolipoprotein E)
- LIPC (lipase C, hepatic type)
- PNLIP (pancreatic lipase)
- MGLL (monoglyceride lipase)
- PNPLA3 (patatin like domain 3, 1-acylglycerol-3-phosphate O-acyltransferase)
- SLC27A1 (solute carrier family 27 member 1)
- LIPA (lipase A, lysosomal acid type)
- PNLIPRP1 (pancreatic lipase related protein 1)
- APOA5 (apolipoprotein A5)
- LIPF (lipase F, gastric type)
- MOGAT2 (monoacylglycerol O-acyltransferase 2)
- APOA4 (apolipoprotein A4)
- CD36 (CD36 molecule (CD36 blood group))
- CPT1A (carnitine palmitoyltransferase 1A)
- DGAT2 (diacylglycerol O-acyltransferase 2)
- CEL (carboxyl ester lipase)
- P4HB (prolyl 4-hydroxylase subunit beta)
- PNPLA4 (patatin like domain 4, phospholipase and triacylglycerol lipase)
- MOGAT3 (monoacylglycerol O-acyltransferase 3)
- LIPG (lipase G, endothelial type)
- CES1 (carboxylesterase 1)
- LIPE (lipase E, hormone sensitive type)
- CPT1B (carnitine palmitoyltransferase 1B)
- LPL (lipoprotein lipase)
- APOC3 (apolipoprotein C3)
- PNLIPRP2 (pancreatic lipase related protein 2 (gene/pseudogene))
- CETP (cholesteryl ester transfer protein)
- DGAT1 (diacylglycerol O-acyltransferase 1)
- MTTP (microsomal triglyceride transfer protein)
- MOGAT1 (monoacylglycerol O-acyltransferase 1)
- APOA1 (apolipoprotein A1)

Gene list: TG(18:3(9Z,12Z,15Z)/18:4(6Z,9Z,12Z,15Z)/18:3(9Z,12Z,15Z))
Link: http://www.hmdb.ca/metabolites/HMDB55316
